Gene list: Memory B Cell (id:408)
Species: Homo sapiens
Database: Enrichr library HuBMAP ASCT plus B augmented w RNAseq Coexpression
Set type: marker genes of a cell type
Resource: https://hubmapconsortium.github.io/ccf-asct-reporter/

Genes (105):
HLA-DOA, NAPSB, IGKV1-5, CD180, PARVG, FCGR2B, FCER2, IGLC3, IL10RA, CD53, IGHV3-7, ITGAL, NOTCH2, MPEG1, P2RY10, TLR7, IGHV3-33, CD79A, CD48, CD86, HCK, GAPT, LILRB1, DOCK2, SELL,
IGLV3-1, CYTH4, IGHA1, ARHGAP9, NCF1B, LSP1, IRF4, PTPRC, IGHM, IGLC1, FGD2, LILRB2, JCHAIN, CIITA, SASH3, FCRL3, CSF2RB, PIK3R5, IGLV1-44, CD79B, CD300A, IGKC, WDFY4, NCF4, CYTIP,
MS4A1, CLEC17A, RNASE6, LY86, VNN2, SLAMF1, IGKV4-1, HVCN1, CD1C, IRF8, IGKV3-15, HLA-DMB, CD19, HLA-DMA, HLA-DPB1, IGHG2, HLA-DRA, CD37, BTK, LILRA4, IGLL5, IL16, TAGAP, FCGR2C, FGL2,
IGHA2, NCF1C, IGHV3-23, RASAL3, TCL1A, PLEK, IGHG3, FCRL1, TLR1, HLA-DPA1, CD74, HLA-DQB1, JAM3, SPI1, EVI2B, HLA-DRB1, IGHG1, IGHD, MS4A14, IGKV3-20, IGLC2, ARHGAP30, BTLA, LILRA1, FGR,
NCF1, MNDA, JAML, CYBB, IGKV3-11
